Blurred vision
Homo sapiens, Enrichr library DisGeNET

Set type: genes associated with a disease
Resource: https://www.disgenet.org

Genes (25):
MT-ATP6, APOA1, PROKR2, RHO, TACSTD2, ABCA1, MT-ND2, ATP1A2, PRPH2, FGF8, MT-CYB, MT-ND4L, CNBP, MT-CO3, MT-ND6, SCN9A, KCNA1, MT-ND5, NDUFS2, MT-CO1, MT-ND4, HLA-A, MT-ND1, MAPT, COL4A1
